Organism: Canis lupus familiaris
Source: Gene Ontology annotations
Aspect: biological process
Evidence codes: IEA electronic annotation

Genes annotated directly (1):
- SIX2 (SIX homeobox 2): involved in, IEA

GO term: mesenchymal stem cell maintenance involved in nephron morphogenesis
The process in which an organism retains a population of mesenchymal stem cells that contributes to the shaping of a nephron. A mesenchymal stem cell is a cell that retains the ability to divide and proliferate throughout life to provide progenitor cells that can differentiate into specialized mesenchymal cells.
Identifier: GO:0072038
Parent terms: is a somatic stem cell population maintenance; part of nephron morphogenesis
